# phospholipid transport

Organism: Arabidopsis thaliana
Source: Gene Ontology annotations
Aspect: biological process
Evidence codes: IBA biological aspect of ancestor; IDA direct assay; IEA electronic annotation

The directed movement of phospholipids into, out of or within a cell, or between cells, by means of some agent such as a transporter or pore. Phospholipids are any lipids containing phosphoric acid as a mono- or diester.

Genes annotated directly (3):
- AT5G13070 (MSF1-like family protein): involved in, IBA
- ALIS1 (ALA-interacting subunit 1): acts upstream of or within, IDA PMID:18344284
- ABCI14 (trigalactosyldiacylglycerol 1): involved in, IBA

Genes annotated directly: involved in, IEA (18):
- ABCI13 (non-intrinsic ABC protein 11)
- ACA.l (autoinhibited Ca2+/ATPase II)
- ACD11 (Glycolipid transfer protein (GLTP) family protein)
- ALA1 (aminophospholipid ATPase 1)
- ALA2 (aminophospholipid ATPase 2)
- ALA3 (aminophospholipid ATPase 3)
- AT1G17500 (ATPase E1-E2 type family protein / haloacid dehalogenase-like hydrolase family protein)
- AT1G26130 (ATPase E1-E2 type family protein / haloacid dehalogenase-like hydrolase family protein)
- AT1G54280 (ATPase E1-E2 type family protein / haloacid dehalogenase-like hydrolase family protein)
- AT1G68710 (ATPase E1-E2 type family protein / haloacid dehalogenase-like hydrolase family protein)
- AT1G72700 (ATPase E1-E2 type family protein / haloacid dehalogenase-like hydrolase family protein)
- AT3G13900 (ATPase E1-E2 type family protein / haloacid dehalogenase-like hydrolase family protein)
- AT3G25610 (ATPase E1-E2 type family protein / haloacid dehalogenase-like hydrolase family protein)
- AT3G27870 (ATPase E1-E2 type family protein / haloacid dehalogenase-like hydrolase family protein)
- AT3G50380 (vacuolar protein sorting-associated protein, putative (DUF1162))
- AT4G17140 (pleckstrin homology (PH) domain-containing protein)
- AT4G39670 (Glycolipid transfer protein (GLTP) family protein)
- AT5G24740 (vacuolar protein sorting-associated protein, putative (DUF1162))

Further genes annotated to more specific terms (12):
GLTP3 GLTP1 AT1G16360 KMS2 AT2G04940 GLTP2 ALIS5 KMS1 AT5G46150 LTP2 APG9 AT1G54320

Identifier: GO:0015914
Parent terms: is a lipid transport; is a organophosphate ester transport
Child terms with annotated genes: phospholipid transfer to membrane (1); aminophospholipid transport (1); phospholipid translocation (21); ceramide 1-phosphate transport (5)
